Organism: Homo sapiens
Source: DisGeNET, curated associations
Class: Disease or Syndrome

Associated genes (4):
- TIA1 (TIA1 cytotoxic granule associated RNA binding protein): score 0.74; GENOMICS_ENGLAND, ORPHANET, UNIPROT; 3 papers
- MYH7 (myosin heavy chain 7): score 0.30; CTD; 0 papers
- TTN (titin): score 0.30; CTD; 1 papers
- SQSTM1 (sequestosome 1): score 0.30; ORPHANET; 1 papers

Disease: Welander Distal Myopathy
UMLS: C0221054
